CYP2C19 polymorphism
Homo sapiens, DisGeNET, all sources

UMLS: C3203672
Class: Disease or Syndrome

Score below 0.1, mostly text-mined (10):
- CYP2C19 (cytochrome P450 family 2 subfamily C member 19)
- GAST (gastrin)
- KLK3 (kallikrein related peptidase 3)
- CYP2B6 (cytochrome P450 family 2 subfamily B member 6)
- CYP2D6 (cytochrome P450 family 2 subfamily D member 6 (gene/pseudogene))
- HSD17B1 (hydroxysteroid 17-beta dehydrogenase 1)
- ABCB1 (ATP binding cassette subfamily B member 1)
- TNF (tumor necrosis factor)
- TBC1D9 (TBC1 domain family member 9)
- P2RY12 (purinergic receptor P2Y12)
